Hypothyroidism, Autoimmune
Homo sapiens, DisGeNET, all sources

UMLS: C0342158
Class: Disease or Syndrome

Score below 0.1, mostly text-mined (17):
- CTLA4 (cytotoxic T-lymphocyte associated protein 4)
- TSHR (thyroid stimulating hormone receptor)
- TG (thyroglobulin)
- TPO (thyroid peroxidase)
- DCT (dopachrome tautomerase)
- FLT3LG (fms related receptor tyrosine kinase 3 ligand)
- HLA-DQA1 (major histocompatibility complex, class II, DQ alpha 1)
- HLA-DRB1 (major histocompatibility complex, class II, DR beta 1)
- IL4 (interleukin 4)
- PSMB9 (proteasome 20S subunit beta 9)
- PMEL (premelanosome protein)
- SLC5A5 (solute carrier family 5 member 5)
- TNF (tumor necrosis factor)
- TYRP1 (tyrosinase related protein 1)
- EARS2 (glutamyl-tRNA synthetase 2, mitochondrial)
- RBM45 (RNA binding motif protein 45)
- LINC01193 (long independently transcribed non-coding RNA 1193)
